Compound: N-Phenylbenzo[d]oxazol-2-amine
Species: Homo sapiens
Database: Probes & Drugs

Targets (11):
- ALDH1A1 (aldehyde dehydrogenase 1 family member A1): biochemical pActivity 4.7
- ALOX5 (arachidonate 5-lipoxygenase): biochemical pActivity 5.05
- FTL (ferritin light chain): biochemical pActivity 4.75
- GAA (alpha glucosidase): biochemical pActivity 4.9
- NPC1 (NPC intracellular cholesterol transporter 1): biochemical pActivity 5.7
- NPSR1 (neuropeptide S receptor 1): biochemical pActivity 4.9
- PHKA2 (phosphorylase kinase regulatory subunit alpha 2): biochemical pActivity 4.8
- PKM (pyruvate kinase M1/2): biochemical pActivity 4.4
- RAB9A (RAB9A, member RAS oncogene family): biochemical pActivity 5.6
- RORC (RAR related orphan receptor C): biochemical pActivity 4.45
- SMN1 (survival of motor neuron 1, telomeric): biochemical pActivity 5.15
